decreased protein localization to cytoplasm during mitotic telophase
Schizosaccharomyces pombe, PomBase single-locus phenotype annotations

A cell phenotype observed in the vegetative growth phase of the life cycle in which the localization of a protein to the cytoplasm is decreased during telophase of mitosis.

Identifier: FYPO:0007583
Synonyms: decreased protein localisation to cytoplasm during mitotic telophase; decreased protein localization to cytoplasm during telophase during vegetative growth; decreased protein localization to cytoplasm during telophase of mitotic cell cycle; reduced protein localization to cytoplasm during mitotic telophase
Parent terms: is a decreased protein localization to cytoplasm

Genes whose perturbation gives this phenotype (1):
- etd1 (Spg1-binding protein Etd1): etd1delta (deletion, cell growth assay) PMID:19736319
